GO term: mRNA export from nucleus
Species: Gallus gallus
Database: Gene Ontology annotations
Description: The directed movement of mRNA from the nucleus to the cytoplasm.
Identifier: GO:0006406
Synonyms: mRNA export from cell nucleus; mRNA export out of nucleus; mRNA transport from nucleus to cytoplasm; mRNA-nucleus export
Parent terms: is a RNA export from nucleus; is a mRNA transport; part of gene expression
Child terms with annotated genes: poly(A)+ mRNA export from nucleus (15); mRNA export from nucleus in response to heat stress (2)
Aspect: biological process
Evidence codes: IBA biological aspect of ancestor; IEA electronic annotation; ISS sequence or structural similarity

Genes annotated directly (7):
- FYTTD1 (forty-two-three domain containing 1): involved in, IEA; IBA; ISS
- FYTTD1L (forty-two-three domain containing 1): involved in, IEA; IBA
- NCBP1 (nuclear cap binding protein subunit 1): involved in, IEA; ISS; IBA
- NUP107 (nucleoporin 107): involved in, IBA; IEA
- THOC3 (THO complex 3): involved in, IEA; IBA
- THOC5 (THO complex 5): involved in, IBA; IEA; ISS
- THOC7 (THO complex 7): involved in, IBA; IEA

Genes annotated directly: involved in, IEA (15):
ENY2, FMR1, GLE1, NCBP3, NUP133, NUP214, NXF1, RBM15B, SARNP, SHFM1, SRSF3, SURF6, THOC2, XPO1, YTHDC1

Genes annotated directly: involved in, IBA (8):
- NUP88 (nucleoporin 88)
- NUP85 (nucleoporin 85)
- NLRP1L (transmembrane protein 40)
- MCM3AP (minichromosome maintenance complex component 3 associated protein)
- LOC422214 (nuclear cap binding protein subunit 2, 20kDa)
- ALYREF (Aly/REF export factor)
- TPR (translocated promoter region, nuclear basket protein)
- LOC121112994 (spliceosome RNA helicase DDX39B)

Further genes annotated to more specific terms (9):
DDX19 DDX25 IWS1 NUP160 NUP93 NXT2 PCID2 RAN ZC3H11A
